Fatty acyl-coa synthetases (ACS)
Drosophila melanogaster, FlyBase gene groups

Identifier: FBgg0000835
Parent terms: subgroup of Carbon-sulfur ligases (CSLIG)

Members (24):
- Acsf2 (Acyl-CoA synthetase family member 2)
- Acsf3 (Acyl-CoA synthetase family member 3)
- Acsl (Acyl-CoA synthetase long-chain)
- Acsx1L (Acyl-CoA synthetase X1 L)
- Acsx1R (Acyl-CoA synthetase X1 R)
- Acsx2 (Acyl-CoA synthetase X2)
- Acsx3 (Acyl-CoA synthetase X3)
- Acsx4 (Acyl-CoA synthetase X4)
- bgm (bubblegum)
- CG17999 (uncharacterized protein)
- CG18586 (uncharacterized protein)
- CG3961 (uncharacterized protein)
- CG4563 (uncharacterized protein)
- CG4830 (uncharacterized protein)
- CG5568 (uncharacterized protein)
- CG6178 (uncharacterized protein)
- CG6432 (uncharacterized protein)
- CG8834 (uncharacterized protein)
- CG9993 (uncharacterized protein)
- Fatp1 (Fatty acid transport protein 1)
- Fatp2 (Fatty acid transport protein 2)
- Fatp3 (Fatty acid transport protein 3)
- hll (heimdall)
- pdgy (pudgy)
